Organism: Homo sapiens
Source: ChEA3 tissue library, retina
Content: genes co-expressed with the factor in samples of this tissue

Co-expressed genes (300):
HOXA7, HOXB3, HOXB5, PTGS1, HOXA4, HOXB6, SHISA3, HOXB2, PRRX2, HOXA6, FOXF1, CAVIN3, PAMR1, SVEP1, TRPA1, CCDC68, ANPEP, COL6A3, PITX1, RIPOR3, BDKRB2, ABCC4, HOXB4, HOXA2, TBX3,
SNAI2, CCN4, RP11-404P21.9, RP11-354B3.1, PDE5A, TNFRSF11B, HBD, RP11-100G15.10, COL4A6, PCOLCE, FOXL1, DPP4, ANO4, COL6A2, EMILIN1, PDGFRA, ICAM5, CD248, HOXA3, CTD-2210A23.1, GPR20, GALNT5, MRGPRF, RP1-140K8.3, TEX29,
HHEX, RP11-21G15.1, RASL11A, CHRM2, HGF, ANGPT1, ACTG2, HOXB7, COL1A2, TMEM119, TNC, IL1R1, LPAR1, WNT5A, RP11-861L17.2, TRBV11-3, HOXC6, ALPK2, MRPS21P9, ALDH1L2, ADAMTS2, PTGER2, AC002366.3, CTD-2228K2.1, BDKRB1,
KDELR3, SOCS1, ZCCHC13, S1PR2, RPL17P40, LTBP1, SLFN11, SKAP2, ZNF469, FZD7, ANXA2R, CPED1, TEK, TPBG, TRPV2, ADAM33, WNT2, AC093162.3, TWSG1, RP13-461N9.2, HSPE1P21, APOBEC3C, HOXC5, FGL2, HMGN1P2,
RAC2, HIC1, COL4A5, COL7A1, CTHRC1, TBXAS1, ACVRL1, CLEC11A, COL12A1, GRK5, RP11-629O1.3, TNFRSF19, COL6A1, ITGA2, TCF21, TIMM8AP1, RPL36P2, AC012362.3, KAZALD1, HTATIP2, PCDH18, CASS4, RP11-807C20.2, DDI1, FOXF2,
CD109, SAMD9, TRHDE, ENPP7, CDC42EP5, PPARG, VN1R96P, RP5-827A12.2, POSTN, CAPG, DIRC1, BARHL1, RPL34P22, RP11-501C14.7, RP3-405J10.2, RP11-626I20.1, H3P26, TSPAN8, TFRC, SNRPGP5, AGKP1, CTC-479C5.11, OSBPL5, RECK, SSTR1,
COL15A1, COL1A1, AP001258.5, LCE2C, TBX5, HOXC10, RP11-98E6.1, HOXC4, RP4-682E18.1, COL5A2, SMPDL3A, BRIX1, AC003045.1, ARID5B, RFX8, RP11-748H22.1, RP11-145E5.5, DNAJC21, DSEL, LY6K, HOXB8, RP11-15E18.5, HOXC13, STOM, RP11-736N17.9,
ARID3A, CXCL10, RP3-406C18.1, LY6E, CDY4P, SHROOM2P1, AL022578.1, MMP1, HOXA10, ADGRE5, CPS1, CD70, KISS1, RP11-470B22.1, AC010642.2, EDNRA, RP4-680D5.4, CAVIN2, RP1-85D24.1, CLMP, TM4SF5, RP11-368J21.4, HOXC11, H2AC19, RAP2CP1,
DUXA, MTND3P23, HOXA13, H1-1, GOLPH3, HOXA11, EYA4, CTD-2036J7.1, RP11-762B21.5, MISP, C11orf86, MAGEB2, RP11-501M7.1, MRPS35P3, PAGE1, CT83, HRH1, AC006026.12, ALPI, PRDX6, ALPP, TLX3, SH3RF3, ALPG, TEKTIP1,
AKAP8P1, PCSK9, RPS24P17, CASP1, MAGEA3, BAG2, PSCA, CTC-295J13.3, S100P, PRKCI, RP1-27C22.1, AC004911.2, HOXA10-HOXA9, PRSS21, PKP3, ART1, RP11-599B13.9, PRKAA1, SLC35G6, ENG, TNFSF9, LENG9, BST2, CLDN11, PLAT,
COLGALT1, DCN, SLC12A3, MYPN, H4C9, RP11-686D22.7, SEPTIN11, C19orf33, CTD-2522E6.4, AC006077.4, RP13-766D20.1, FOXN1, KB-1042C11.1, RP11-810P12.1, NNMT, LY96, MAGEA6, DUSP9, GK, IL7R, SPINK6, MAGEB6, CTB-159G17.4, POU2AF2, LACC1,
COPA, GDA, H2BC12, MT1L, TRIM55, RP11-144G6.13, RP11-471M2.4, AC087762.1, NDUFB4P1, NXPE2, PNKDP1, EN2, MFSD12, RP11-762N20.1, PRTN3, AC096921.2, MAGEA9, PTCHD3P3, SRPX2, ATP7A, MASP1, FBLN1, RP11-424M22.1, VMP1, TPT1P12

Transcription factor: HOXA5 (homeobox A5)
